GOBP_EPITHELIAL_STRUCTURE_MAINTENANCE
Homo sapiens, MSigDB 2026.2.Hs, GO biological process

epithelial structure maintenance

Exact source: GO:0010669

Members (38):
- CRACD (capping protein inhibiting regulator of actin dynamics)
- CXADR (CXADR cell adhesion molecule)
- FRAS1 (Fraser extracellular matrix complex subunit 1)
- FREM1 (FRAS1 related extracellular matrix 1)
- FREM2 (FRAS1 related extracellular matrix 2)
- FREM3 (FRAS1 related extracellular matrix 3)
- HSPB1 (heat shock protein family B (small) member 1)
- HTR4 (5-hydroxytryptamine receptor 4)
- IL10RA (interleukin 10 receptor subunit alpha)
- IL17A (interleukin 17A)
- ILDR1 (immunoglobulin like domain containing receptor 1)
- INAVA (innate immunity activator)
- LACRT (lacritin)
- LSR (lipolysis stimulated lipoprotein receptor)
- MIR204 (microRNA 204)
- MUC13 (mucin 13, cell surface associated)
- MUC2 (mucin 2, oligomeric mucus/gel-forming)
- MUC4 (mucin 4, cell surface associated)
- MUC6 (mucin 6, oligomeric mucus/gel-forming (gene/pseudogene))
- NEUROD1 (neuronal differentiation 1)
- NOD2 (nucleotide binding oligomerization domain containing 2)
- NR1I2 (nuclear receptor subfamily 1 group I member 2)
- PBLD (phenazine biosynthesis like protein domain containing)
- PIWIL4 (piwi like RNA-mediated gene silencing 4)
- PKP3 (plakophilin 3)
- PRRC1 (proline rich coiled-coil 1)
- RBP4 (retinol binding protein 4)
- SCRIB (scribble planar cell polarity protein)
- SERPINA3 (serpin family A member 3)
- SLC22A5 (solute carrier family 22 member 5)
- SOX9 (SRY-box transcription factor 9)
- STRAP (serine/threonine kinase receptor associated protein)
- TFF1 (trefoil factor 1)
- TFF2 (trefoil factor 2)
- TFF3 (trefoil factor 3)
- TLR4 (toll like receptor 4)
- TLR9 (toll like receptor 9)
- VSIG1 (V-set and immunoglobulin domain containing 1)
